Myoclonic Epilepsy
Homo sapiens, DisGeNET, curated associations

UMLS: C0014550
Class: Disease or Syndrome

Associated genes (9):
- SCN1A (sodium voltage-gated channel alpha subunit 1): score 0.40; CTD; 1 papers
- STXBP1 (syntaxin binding protein 1): score 0.31; CTD; 1 papers
- HEXB (hexosaminidase subunit beta): score 0.30; GENOMICS_ENGLAND; 1 papers
- PMP22 (peripheral myelin protein 22): score 0.30; CTD; 1 papers
- POMC (proopiomelanocortin): score 0.30; CTD; 1 papers
- SCN9A (sodium voltage-gated channel alpha subunit 9): score 0.30; CTD; 0 papers
- RAPGEF2 (Rap guanine nucleotide exchange factor 2): score 0.30; CTD; 1 papers
- TNRC6A (trinucleotide repeat containing adaptor 6A): score 0.30; CTD; 1 papers
- SAMD12 (sterile alpha motif domain containing 12): score 0.30; CTD; 1 papers
